Set: ubiquinol-cytochrome-c reductase activity
Species: Homo sapiens
Database: Harmonizome dataset GO Molecular Function Annotations 2015
Description: Catalysis of the transfer of a solute or solutes from one side of a membrane to the other according to the reaction: CoQH2 + 2 ferricytochrome c = CoQ + 2 ferrocytochrome c + 2 H+. (Gene Ontology, GO_0008121)
Link: http://amigo.geneontology.org/amigo/term/GO:0008121
Set type: molecular function

Genes (7):
- MT-CYB (mitochondrially encoded cytochrome b)
- UQCR10 (ubiquinol-cytochrome c reductase, complex III subunit X)
- UQCR11 (ubiquinol-cytochrome c reductase, complex III subunit XI)
- UQCRC1 (ubiquinol-cytochrome c reductase core protein 1)
- UQCRFS1 (ubiquinol-cytochrome c reductase, Rieske iron-sulfur polypeptide 1)
- UQCRH (ubiquinol-cytochrome c reductase hinge protein)
- UQCRQ (ubiquinol-cytochrome c reductase complex III subunit VII)
